# 2-Phenyl-1,3-propanediol monocarbamate

Organism: Homo sapiens
Source: Harmonizome dataset HMDB Metabolites of Enzymes
Set type: metabolite
Association: protein-metabolite associations by manual literature curation
Measurement: association by literature curation

A benzene that has formula C10H13NO3. (Chemical Entities of Biological Interest Ontology, CHEBI_80585)

Genes (7):
ADH6, ADH1A, ADH1B, ADH7, ADH4, ADH1C, ADH5

Link: http://www.hmdb.ca/metabolites/HMDB60351
